# sperm glycocalyx

Organism: Rattus norvegicus
Source: Gene Ontology annotations
Aspect: cellular component
Evidence codes: IEA electronic annotation; ISO sequence orthology

The carbohydrate rich layer at the outermost periphery of a sperm cell.

Genes annotated directly (4):
- Ccin (calicin): located in, IEA; ISO
- Cylc1 (cylicin 1): located in, ISO
- Cylc2 (cylicin 2): located in, ISO
- Spag6 (sperm associated antigen 6): located in, ISO

Identifier: GO:0120238
Parent terms: is a glycocalyx
